Structure: retrohippocampal cortex
Species: Mus musculus
Database: Alliance of Genome Resources curated wild-type expression
Identifier: EMAPA:35745
Parent terms: is a neocortex region
Child terms with annotated genes: entorhinal cortex (94); presubiculum (10)
Aspect: anatomical structure

Genes expressed here (4):
- Slc1a2 (solute carrier family 1 (glial high affinity glutamate transporter), member 2): (TS27, RNA in situ) PMID:8601800; (TS28, RNA in situ) PMID:8601800
- Slc1a3 (solute carrier family 1 (glial high affinity glutamate transporter), member 3): (TS28, RNA in situ) PMID:8601800; (TS27, RNA in situ) PMID:8601800
- Wfs1 (wolframin ER transmembrane glycoprotein): (TS28, RNA in situ) PMID:24694561
- Epha5 (Eph receptor A5): (TS25, RNA in situ) PMID:9221918

Further genes annotated to more specific terms (94):
Gpr50, Ptchd1, Nrp2, Rbfox3, Prmt8, Adgrl3, Mef2d, Nefm, Elmo3, Tenm3, Unc5a, Herc2, Lgi3, Tenm4, Nexmif, Ahi1, Sema4f, Gpr26, Npy1r, Cntn5, Ntm, Pcdh7, Negr1, Lrrtm3, Plxna3,
Pcdh9, Kitl, Cdh8, Rgmb, Acp2, Plxna2, Unc5d, Tbr1, Tspan5, Hrk, Foxg1, Gadd45g, Unc5b, Usp8, Phf6, Abi3bp, Rgma, Gadd45b, Iglon5, Neo1, Fras1, Inka2, Bsg, Cul5, Gadd45a,
Lsamp, Abca2, Id2, Tenm2, Kmt5b, Plxna1, Arc, Adgrl2, Kit, Neil3, Reln, Mef2a, Nefl, Mirlet7d, Slc30a3, Atxn7, Tafa1, Trim9, Adgrl1, Slc6a4, Elmo2, Omg, Slc29a4, Cbln4, Dcc,
Lingo1, Podxl, Tgm2, Med1, Pcdh11x, Rtn4, Nek6, Adam11, Npc1, Mapk8ip3, Cbln1, Tenm1, Tnk2, Flt3, Lmf1, Elmo1, Lrrk2, Fam3c, Trio
